GO term: negative regulation of dendritic cell antigen processing and presentation
Species: Gallus gallus
Database: Gene Ontology annotations
Description: Any process that stops, prevents, or reduces the frequency, rate, or extent of dendritic cell antigen processing and presentation.
Identifier: GO:0002605
Synonyms: down regulation of dendritic cell antigen processing and presentation; down-regulation of dendritic cell antigen processing and presentation; downregulation of dendritic cell antigen processing and presentation
Parent terms: is a negative regulation of antigen processing and presentation; is a regulation of dendritic cell antigen processing and presentation
Regulates: negatively regulates dendritic cell antigen processing and presentation
Aspect: biological process
Evidence codes: IEA electronic annotation

Genes annotated directly (1):
- THBS1 (thrombospondin 1): involved in, IEA
